Organism: Homo sapiens
Source: Harmonizome
Sets of genes/proteins extracted from pathway figures in research publications using optical character recognition, updated for 2024

## PMC3161973__F1
Putative mogrosides biosynthesis pathway in Siraitia grosvenorii (Pathway Figure Optical Character Recognition, )
Genes: CS, IDS, MVD

## PMC3087924__F1
Autophagy in macrophages (Pathway Figure Optical Character Recognition, )
Genes: MTOR, STAT3, STAT6

## PMC2788159__F1
Regulation of mTORC1 mTORC1 is a multiprotein complex composed of Raptor, mLST8, PRAS40, and FKBP38 and regulates protein synthesis and cell growth by phosphorylating S6K1 and 4EBP1 (Pathway Figure Optical Character Recognition, )
Genes: EIF4E, MTOR, PDK1, RHEB, TSC1, TSC2

## PMC2902700__F6
GLUCOSE-DEPENDENT INSULINOTROPIC POLYPEPTIDE STIMULATES THE PROLIFERATION OF COLORECTAL CANCER CELLS (Pathway Figure Optical Character Recognition, )
Genes: GIP, GIPR, MTOR

## PMC2833311__F6
Signaling pathways involved in Alpha-TEA-induced apoptosis in human ovarian cancer cell lines (Pathway Figure Optical Character Recognition, )
Genes: BAX, ERBB2, ERBB3, FAS

## PMC2712453__F2
G1-phase signaling pathways inferred with different heuristics (Pathway Figure Optical Character Recognition, )
Genes: CDC20, CIB2, SWI5

## PMC3155297__F1
General and organelle-specific stress response pathways influenced by the ageing process (Pathway Figure Optical Character Recognition, )
Genes: EIF2A, HSF1, IGF1

## PMC2890584__F6
Mu-Opioid Receptors Transiently Activate the Akt-nNOS Pathway to Produce Sustained Potentiation of PKC-Mediated NMDAR-CaMKII Signaling (Pathway Figure Optical Character Recognition, )
Genes: HINT1, PDK1, PDK2, SRC

## PMC2715958__F1
One possible pathway which regulates cell proliferation in response to strain on collagen (Pathway Figure Optical Character Recognition, )
Genes: AKT2, GSK3B, RAC1, SRC

## PMC2928959__F6
Hypothetical model for EGFR-dependent loss of cell polarity and activation of Wnt signaling in CS-exposed human airway epithelium (Pathway Figure Optical Character Recognition, )
Genes: APC, EGFR, LRP5, LRP6, MUC1

## PMC2730119__F3
Scheme showing the role of different signaling pathways in mediating the effect of high K intake on ROMK and BK channels in the CCD (Pathway Figure Optical Character Recognition, )
Genes: SGK1, WNK1, WNK4

## PMC2746747__F1
Molecular ablation of TGFB signaling pathways by tyrosine kinase inhibition: The coming of a promising new era in the treatment of tissue fibrosis (Pathway Figure Optical Character Recognition, )
Genes: PAK2, SMAD1, SMAD2, SMAD3, SMAD4, TGFBR1

## PMC2709380__F7
Hypothetical model of transcriptional regulation of the p21 gene and p53 pathway (Pathway Figure Optical Character Recognition, )
Genes: BCOR, SP1, ZBTB2

## PMC2751986__F7
Rev-erbA/PGC-1A pathway regulating heme homeostasis (Pathway Figure Optical Character Recognition, )
Genes: ALAS1, BMAL1, CLOCK, NRF1, RORA

## PMC2896632__F1
Signaling pathway of the KRAS protein (Pathway Figure Optical Character Recognition, )
Genes: EGFR, GRB2, MTOR, PTEN

## PMC2711664__F1
Signal transduction mechanisms implicated in leptin action (Pathway Figure Optical Character Recognition, )
Genes: JAK2, MTOR, STAT3

## PMC3213966__F3
Regulation of cardiac hypertrophy by AKAP complexes (Pathway Figure Optical Character Recognition, )
Genes: HDAC5, NFATC3, RHO, RYR2

## PMC3248184__F1
YB-1 drives preneoplastic progression: Insight into opportunities for cancer prevention (Pathway Figure Optical Character Recognition, )
Genes: GSK3B, PDK1, SRC

## PMC2715808__F8
Regulation of mTORC1 signaling by mTOR S1261 phosphorylation (Pathway Figure Optical Character Recognition, )
Genes: MLST8, MTOR, RHEB

## PMC2763495__F1
Metabolic pathways of growth and proliferation (Pathway Figure Optical Character Recognition, )
Genes: CIT, EIF4E, LDHA, MYC, PDK1, PTEN

## PMC2754915__F3
Signalling events which determine glucose utilization within the cell (Pathway Figure Optical Character Recognition, )
Genes: HIF1A, IRS1, PTEN, SCO2, TIGAR

## PMC2955995__F1
Targeting Notch signaling pathway to overcome drug-resistance for cancer therapy (Pathway Figure Optical Character Recognition, )
Genes: ANKH, NOTCH1, NOTCH2, NOTCH3, NOTCH4

## PMC2840670__F1
K-ras mutation governs the effects of inhibition of epidermal growth factor receptor (EGFR) on the Ras/Raf/Mek signaling pathway (Pathway Figure Optical Character Recognition, )
Genes: EGF, EGFR, TGFA

## PMC2958230__F1
Effect of TBCD and its Regulatory Interactor Arl2 on Tubulin and Microtubule Integrity (Pathway Figure Optical Character Recognition, )
Genes: ARL2, TBCA, TBCB, TBCC, TBCD, TBCE

## PMC2820658__F1
Induction of IFNs after virus infection in IFNB pretreated human DCs (Pathway Figure Optical Character Recognition, )
Genes: IRF7, JAK1, TYK2

## PMC3206202__F10
Expression Profiling Reveals Differential Gene Induction Underlying Specific and Non-Specific Memory for Pheromones in Mice (Pathway Figure Optical Character Recognition, )
Genes: ELL, GAA, GAL

## PMC2772826__F1
Apoptosis in animal models of virus-induced disease (Pathway Figure Optical Character Recognition, )
Genes: BAX, DIABLO, FADD

## PMC2725405__F6
Regulation of IFN response genes by TLR3 signaling (Pathway Figure Optical Character Recognition, )
Genes: ATF2, IRF3, TLR3

## PMC3176054__F5
Proposed model of early pathologic events occurring in the lacrimal glands of C57BL/6.NOD-Aec1Aec2 male mice defined by changes in gene expression (Pathway Figure Optical Character Recognition, )
Genes: DSG2, DSP, JUP, SRC

## PMC3224542__F1
Genes related with the tau protein phosphatase-2A (PP2A) pathway (Pathway Figure Optical Character Recognition, )
Genes: ANP32A, LCMT1, PIN1, PPME1, PPP2CA, PPP2R2A


Collection: PFOCR Pathway Figure Associations 2024
